Set: RCC10RGB
Species: Homo sapiens
Database: Harmonizome dataset COSMIC Cell Line Gene CNV Profiles
Description: A immortal human kidney-derived cell line cell that has the characteristics: Kidney carcinoma from a Japanese patient. Cell growth is slow. (Cell Line Ontology, CLO_0050890)
Set type: cell line
Association: gene-cell line associations by copy number variation of gene across cell lines
Measurement: copy number variation by microarray

High copy number (7):
MIR1206, MIR1207, MIR1205, LINC02912, CCAT1, MIR1204, PVT1

Low copy number (3):
- RUNX2 (RUNX family transcription factor 2)
- UGT2B28 (UDP glucuronosyltransferase family 2 member B28)
- CES1P1 (carboxylesterase 1 pseudogene 1)
